microRNA set: regulation of CD8-positive, alpha-beta T cell proliferation (GO:2000564)
Species: Mus musculus
Database: miEAA, GO Annotations indirect mature

microRNAs (7):
- mmu-miR-128-3p
- mmu-miR-130a-3p
- mmu-miR-130b-3p
- mmu-miR-301a-3p
- mmu-miR-30e-5p
- mmu-miR-421-3p
- mmu-miR-5135
